GO term: mitochondrial transcription
Species: Schizosaccharomyces pombe
Database: Gene Ontology annotations
Description: The synthesis of RNA from a mitochondrial DNA template, usually by a specific mitochondrial RNA polymerase.
Identifier: GO:0006390
Synonyms: transcription from mitochondrial promoter
Parent terms: is a mitochondrial RNA metabolic process; is a DNA-templated transcription; part of mitochondrial gene expression
Child terms with annotated genes: transcription initiation at mitochondrial promoter (3)
Aspect: biological process
Evidence codes: EXP inferred from experiment; IBA biological aspect of ancestor; IEA electronic annotation

Genes annotated directly (2):
- mtf1 (RNA polymerase-specificity factor Mtf1): involved in, EXP PMID:21138961
- rpo41 (RNA polymerase Rpo41): involved in, IBA; IEA

Further genes annotated to more specific terms (1):
cmb1
